Relations of Homo sapiens ATCAY in MSigDB transcription factor motif sets, through Pathway Commons

ATCAY has its expression controlled by FOXD3; LEF1.